Organism: Homo sapiens
Source: Harmonizome dataset GeneRIF Biological Term Annotations
Set type: biological term
Association: gene-biological term associations from literature-supported statements describing functions of genes
Measurement: association by literature curation

Genes (431):
DEAF1, CLU, CTLA4, CST3, DEFA3, ADIPOQ, NFIA, GNB3, LDHB, ARVCF, COL4A1, SCN1A, ADH7, PLAUR, KRT4, CKB, PROZ, KERA, INSIG1, GSK3B, TNFAIP3, TCF7L2, GC, BCL2, CDKN1B,
CYP2D6, ALDH2, IFNL3, MAP1LC3A, SOST, GFI1, ENPP1, MICA, H2AX, SRD5A1, PER3, OLIG2, AGT, CYP3A4, TERT, ERAP1, FGF5, DRD3, CACNA1C, IL4R, NR1D1, NTRK1, TARDBP, CHRNA4, HBA1,
CASP8, GBA1, ADRB2, KL, F2RL1, MC4R, PPP3R1, BDKRB2, IL2, PTGS2, CXCL8, ZW10, PPARA, ITGAD, SLC2A4, ADAM10, LDLR, FASLG, GRIN2B, EGFR, DIO1, DGAT1, SLC2A5, FLG, PRNP,
NEFL, PSMD3, SEMA3F, LIPC, HNF1A, MKI67, UCP1, SLC6A4, IGFBP3, NPY2R, MAPT, PLIN1, HLA-B, LCT, IRS1, SNRPN, ARID5B, MIR26A2, LPL, DPP4, BAK1, DTNBP1, HLA-DQA1, SIRT5, GBE1,
GAD2, TGFB1, TP53, S1PR1, CAPN10, CFB, CFTR, GPBAR1, MMP2, GSTA1, CRYAA, DNAAF4, KLC1, CCL2, ITGB1, NR1I2, TGFBR2, CAPN3, BTNL2, CASP1, LEP, MBL2, PADI4, GGT1, GSDMA,
IL4, ICAM1, PRKAB1, WDTC1, AKAP9, NOS1AP, COMT, ADCY10, SCN5A, L1CAM, MIR137, ZWINT, SHBG, FHL1, ARNT2, UGT1A1, FTO, DEPP1, VWF, GLCCI1, CCR5, FCN2, MAOA, CSF3, NOX5,
SNCA, EIF2B2, NOTCH3, MED24, TRPM8, NR3C2, TBCE, MIR26B, XG, PCYT1A, ENG, SLC2A12, PDGFRB, MARCKS, HRAS, FA2H, FLT1, VEGFA, SLC23A1, FAS, CXCR4, PYY, OSM, UCN2, PROS1,
ADD1, DRD2, TLR1, DLGAP2, FLT3, ALOX15B, FGF21, SFTPA1, AZGP1, MOBP, PTGDR2, CEBPD, HGF, CRP, CD55, IL10, PPARG, ALMS1, HTR1A, IL1RN, ADAM12, APOA2, DAPK1, MT-TL1, SYNM,
PSEN1, ERBB2, GSTM1, PLA2R1, HFE, RELN, MMP9, MIR196A1, CYP3A43, SLC2A9, PLP1, DEFA1, C3, APEX1, ERCC1, SPARC, ELN, PNPLA2, MIR196A2, P2RY12, CEACAM5, IL1A, MX2, PLA2G7, RGS4,
SAMHD1, NPY, AMH, ANGPTL4, CYP2C9, HOXB13, ALOX5, SERPINA1, SEMA3B, CYP2C19, GRN, TP73, CYP27B1, NPPB, FNDC5, PRDX5, IL1B, TIRAP, NOS3, IGHE, NRG1, JAG1, VDR, TM4SF20, APP,
HMGA1, RETN, MAG, ELAC2, PCSK9, LPA, IL6R, G6PC2, AR, ANXA1, NPM1, CDKN2A-AS1, PON1, ANKH, ICAM3, HLA-DRB1, LRRK2, NTRK3, TLR3, CKM, ADAM17, C2, NAMPT, RYR3, ADRB1,
CCR7, APOC1, AP4E1, SOX17, ACSL3, MTOR, CYP17A1, ADORA2A, BCL2L1, HOXA4, CYSLTR1, BSCL2, ITGA5, IL6, CTNNA2, BMP4, F2R, KIF6, RELA, CLPTM1L, MET, LIPE, NOS2, DCX, TTN,
MBP, SCARB1, PLAT, ISL1, PAEP, ACE2, ERBB4, GSTT1, PSMB9, ACE, HTR2A, EDN1, MIR21, TNFRSF11A, FASN, HHIP, ERCC3, MOG, TRPV1, EIF2B5, SCNN1G, TNF, UCHL1, VCAM1, DISC1,
NEWENTRY, ESR1, PRKAA1, MAPK8, GFAP, TNFRSF11B, PLD3, NTRK2, PLXNB3, FMR1, PTPN22, ADIPOR1, SGCG, CFH, CNP, CYP1A2, CEBPE, F13A1, SERPINF1, C5, GSTM3, ACKR1, RTN4R, SOD1, CRH,
JAK2, EDNRB, AGTR1, HLA-DQB1, KIT, TBP, SLC1A2, KMT2A, CD28, CNDP1, SAA1, ADRA2B, CNR1, SERPINC1, EIF2B4, IRF5, CCL5, SPRR2B, KIAA0319, CEBPB, BRCA1, PGR, RS1, PNPLA3, AHSG,
RP1, ADIPOR2, SLC39A1, TP53I3, NAT2, CXCL5, STS, ALOX15, MPO, TNFSF11, SLCO1B1, CSF1R, CEBPA, LAMA1, APOL1, TWIST1, APOE, LTA, TF, NBN, SPTAN1, BDNF, BRCA2, SFTPB, CETP,
BCHE, ZNF804A, MEF2A, HES1, MIR26A1, F8, GLB1, ADAM33, SIRT3, CRHBP, SOD3, RP1L1, CYP1A1, CLC, TLR2, NPHS2, CYP3A5, CSPG4, DCDC2, PPARGC1A, PSCA, CLCN7, HLA-E, SPG11, PHB1,
CYP2B6, PRKAG3, GSTP1, MTHFR, CD14, IGF1

Gene set: white
Denotes person with European, Middle Eastern, or North African ancestral origin who identifies, or is identified, as White. (Experimental Factor Ontology, EFO_0003156)
